Gene list: coronary artery disease; hypertension
Species: Homo sapiens
Database: Harmonizome dataset GAD Gene-Disease Associations
Description: disease cluster belonging to disease group cardiovascular (Genetic Association Database)
Set type: disease
Association: gene-disease associations curated from genetic association studies
Measurement: genetic association by data aggregation from genome-wide association and other genetic association studies

Genes (8):
APOE, AGT, CD36, CYP2D6, NOS3, ACE, ADD1, APOB
